Organism: Homo sapiens
Source: miEAA, NPInter precursor

microRNAs (1):
- hsa-mir-194-2

microRNA set: MIR4435-1HG
